# autosomal recessive nonsyndromic deafness 124

Organism: Xenopus tropicalis
Source: Alliance of Genome Resources disease annotations
Evidence codes: IEA electronic annotation

An autosomal recessive nonsyndromic deafness characterized by congenital progressive sensorineural hearing loss that has material basis in homozygous or compound heterozygous mutation in the PKHD1L1 gene on chromosome 8q23.

Associated genes (2):
- LOC100486915 (fibrocystin-L): implicated via orthology, IEA based on PKHD1L1 (Hsa)
- pkhd1l1 (PKHD1 like 1, gene 1): implicated via orthology, IEA based on PKHD1L1 (Hsa)

Identifier: DOID:0070676
Synonyms: autosomal recessive deafness 124; AUTOSOMAL RECESSIVE NONSYNDROMIC HEARING LOSS 124; DFNB124; PKHD1L1-RELATED DISORDER
Parent terms: is a autosomal recessive nonsyndromic deafness
